Organism: Candida parapsilosis CDC317
Source: Gene Ontology annotations
Aspect: molecular function
Evidence codes: IEA electronic annotation

Genes annotated directly (1):
- AFL1 (inositol polyphosphate kinase): enables, IEA

GO term: 5-diphosphoinositol pentakisphosphate 1-kinase activity
Catalysis of the reaction: ATP + 1D-myo-inositol 5-diphosphate pentakisphosphate = ADP + 1D-myo-inositol bisdiphosphate tetrakisphosphate.
Identifier: GO:0033857
Parent terms: is a diphosphoinositol pentakisphosphate kinase activity
